# natural killer cell inhibitory signaling pathway

Organism: Sus scrofa
Source: Gene Ontology annotations
Aspect: biological process
Evidence codes: IBA biological aspect of ancestor; IEA electronic annotation

The series of molecular signals initiated by an extracellular ligand binding to a receptor on the surface of a natural killer cell capable of inhibiting an immune effector process contributing to an immune response.

Genes annotated directly (1):
- CLEC12B (C-type lectin domain family 12 member B): involved in, IBA; IEA

Identifier: GO:0002769
Synonyms: natural killer cell inhibitory signalling pathway; NK cell inhibitory signaling pathway
Parent terms: is a immune response-inhibiting cell surface receptor signaling pathway
